Curated Gene Ontology annotations of one organism
Evidence codes: ISS sequence or structural similarity

removal of superoxide radicals (biological process, GO:0019430)
- MB (Myoglobin): involved in, ISS

nitrite reductase activity (molecular function, GO:0098809)
- MB: enables, ISS

oxygen carrier activity (molecular function, GO:0005344)
- MB: enables, ISS

peroxidase activity (molecular function, GO:0004601)
- MB: enables, ISS

sarcoplasm (cellular component, GO:0016528)
- MB: located in, ISS

Organism: Lagostomus maximus
